Phenotype: resistance to lithium chloride and sodium dodecyl sulfate (part 1 of 4)
Species: Schizosaccharomyces pombe
Database: PomBase single-locus phenotype annotations
Description: An increased chemical resistance phenotype observed in the vegetative growth phase of the life cycle in which cells grow in the presence of higher concentrations of lithium chloride and sodium dodecyl sulfate than normal.
Identifier: FYPO:0009085
Synonyms: resistance to lithium chloride and SDS; resistance to lithium chloride and SDS during vegetative growth; resistance to lithium chloride and SDS in combination; resistance to lithium chloride and sodium dodecyl sulfate during vegetative growth; resistance to lithium chloride and sodium dodecyl sulfate in combination; resistant to lithium chloride and SDS
Parent terms: is a increased resistance to chemical during vegetative growth

Genes whose perturbation gives this phenotype (1444):
- SPOM_SPAC16E8.17C: sca1delta (deletion, cell growth assay) PMID:37787768
- mkh1: mkh1delta (deletion, cell growth assay) PMID:37787768
- SPOM_SPAC11D3.16C: SPAC11D3.16cdelta (deletion, cell growth assay) PMID:37787768
- mrx11: mrx11delta (deletion, cell growth assay) PMID:37787768
- SPOM_SPAP27G11.12: hid3delta (deletion, cell growth assay) PMID:37787768
- cip2: cip2delta (deletion, cell growth assay) PMID:37787768
- fin1: fin1delta (deletion, cell growth assay) PMID:37787768
- SPOM_SPBC713.07C: SPBC713.07cdelta (deletion, cell growth assay) PMID:37787768
- rps2601: rps2601delta (deletion, cell growth assay) PMID:37787768
- uds1: uds1delta (deletion, cell growth assay) PMID:37787768
- mug100: mug100delta (deletion, cell growth assay) PMID:37787768
- cul4: cul4delta (deletion, cell growth assay) PMID:37787768
- SPOM_SPAC16E8.05C: SPAC16E8.05cdelta (deletion, cell growth assay) PMID:37787768
- pof14: pof14delta (deletion, cell growth assay) PMID:37787768
- SPOM_SPBCPT2R1.03: SPBCPT2R1.03delta (deletion, cell growth assay) PMID:37787768
- spt2: spt2delta (deletion, cell growth assay) PMID:37787768
- msc1: msc1delta (deletion, cell growth assay) PMID:37787768
- dph3: dph3delta (deletion, cell growth assay) PMID:37787768
- hos2: hos2delta (deletion, cell growth assay) PMID:37787768
- mrf1: mrf1delta (deletion, cell growth assay) PMID:37787768
- hta1: hta1delta (deletion, cell growth assay) PMID:37787768
- pgp1: pgp1delta (deletion, cell growth assay) PMID:37787768
- pep3: pep3delta (deletion, cell growth assay) PMID:37787768
- SPOM_SPBC8E4.05C: SPBC8E4.05cdelta (deletion, cell growth assay) PMID:37787768
- ifh1 (TOR signaling pathway transcriptional corepressor Ifh1): crf1delta (deletion, cell growth assay) PMID:37787768
- atg1802: atg1802delta (deletion, cell growth assay) PMID:37787768
- bud6 (actin-interacting protein 3): bud6delta (deletion, cell growth assay) PMID:37787768
- cpn1: cpn1delta (deletion, cell growth assay) PMID:37787768
- byr3: byr3delta (deletion, cell growth assay) PMID:37787768
- bem46: bem46delta (deletion, cell growth assay) PMID:37787768
- SPOM_SPCC794.03: SPCC794.03delta (deletion, cell growth assay) PMID:37787768
- mlh1: mlh1delta (deletion, cell growth assay) PMID:37787768
- ppr4: ppr4delta (deletion, cell growth assay) PMID:37787768
- fsv1 (SNARE Stx8): fsv1delta (deletion, cell growth assay) PMID:37787768
- rps002 (40S ribosomal protein S0B): rps002delta (deletion, cell growth assay) PMID:37787768
- vps26: vps26delta (deletion, cell growth assay) PMID:37787768
- wis2: wis2delta (deletion, cell growth assay) PMID:37787768
- SPOM_SPBC146.02: SPBC146.02delta (deletion, cell growth assay) PMID:37787768
- amt2 (plasma membrane ammonium transmembrane transporter Amt2): amt2delta (deletion, cell growth assay) PMID:37787768
- SPOM_SPBC1604.16C: SPBC1604.16cdelta (deletion, cell growth assay) PMID:37787768
- rtr1: rtr1delta (deletion, cell growth assay) PMID:37787768
- erm1: erm1delta (deletion, cell growth assay) PMID:37787768
- tfx1: tfx1delta (deletion, cell growth assay) PMID:37787768
- cdr1: cdr1delta (deletion, cell growth assay) PMID:37787768
- set1: set1delta (deletion, cell growth assay) PMID:37787768
- rpl35A02: rpl35A02delta (deletion, cell growth assay) PMID:37787768
- muk1: muk1delta (deletion, cell growth assay) PMID:37787768
- nmd5 (karyopherin): nmd5delta (deletion, cell growth assay) PMID:37787768
- SPOM_SPAC30C2.08: SPAC30C2.08delta (deletion, cell growth assay) PMID:37787768
- npp106: npp106delta (deletion, cell growth assay) PMID:37787768
- SPOM_SPCC622.15C: SPCC622.15cdelta (deletion, cell growth assay) PMID:37787768
- ppr2: ppr2delta (deletion, cell growth assay) PMID:37787768
- rpl39: rpl39delta (deletion, cell growth assay) PMID:37787768
- sea3: sea3delta (deletion, cell growth assay) PMID:37787768
- leu1: leu1delta (deletion, cell growth assay) PMID:37787768
- med1: med1delta (deletion, cell growth assay) PMID:37787768
- hus1: hus1delta (deletion, cell growth assay) PMID:37787768
- dlp1: dlp1delta (deletion, cell growth assay) PMID:37787768
- SPOM_SPBC8D2.18C: sah1delta (deletion, cell growth assay) PMID:37787768
- meu13: meu13delta (deletion, cell growth assay) PMID:37787768
- acp1 (F-actin-capping protein alpha subunit): acp1delta (deletion, cell growth assay) PMID:37787768
- atg4: atg4delta (deletion, cell growth assay) PMID:37787768
- eos1: eos1delta (deletion, cell growth assay) PMID:37787768
- tac1: tac1delta (deletion, cell growth assay) PMID:37787768
- leu3: leu3delta (deletion, cell growth assay) PMID:37787768
- mpd1: mpd1delta (deletion, cell growth assay) PMID:37787768
- SPOM_SPAC922.04: SPAC922.04delta (deletion, cell growth assay) PMID:37787768
- bxi1: bxi1delta (deletion, cell growth assay) PMID:37787768
- glo1: glo1delta (deletion, cell growth assay) PMID:37787768
- SPOM_SPAC1805.10 (uncharacterized protein): ccz1delta (deletion, cell growth assay) PMID:37787768
- tyw3: tyw3delta (deletion, cell growth assay) PMID:37787768
- wss1: wss1delta (deletion, cell growth assay) PMID:37787768
- rpl3702: rpl3702delta (deletion, cell growth assay) PMID:37787768
- ire1: ire1delta (deletion, cell growth assay) PMID:37787768
- mms1: mms1delta (deletion, cell growth assay) PMID:37787768
- SPOM_SPAC11D3.19: SPAC11D3.19delta (deletion, cell growth assay) PMID:37787768
- gcn5: gcn5delta (deletion, cell growth assay) PMID:37787768
- pac3: pac3delta (deletion, cell growth assay) PMID:37787768
- ies2 (Ino80 complex subunit Ies2): ies2delta (deletion, cell growth assay) PMID:37787768
- tvp15: tvp15delta (deletion, cell growth assay) PMID:37787768
- SPOM_SPAC15A10.07: SPAC15A10.07delta (deletion, cell growth assay) PMID:37787768
- asc1: asc1delta (deletion, cell growth assay) PMID:37787768
- rps23: rps23delta (deletion, cell growth assay) PMID:37787768
- SPOM_SPAC56F8.12: SPAC56F8.12delta (deletion, cell growth assay) PMID:37787768
- srs2: srs2delta (deletion, cell growth assay) PMID:37787768
- SPOM_SPAC212.01C: SPAC212.01cdelta (deletion, cell growth assay) PMID:37787768
- ynd1: ynd1delta (deletion, cell growth assay) PMID:37787768
- nat2: nat2delta (deletion, cell growth assay) PMID:37787768
- ftp105: hid1delta (deletion, cell growth assay) PMID:37787768
- mpr1: mpr1delta (deletion, cell growth assay) PMID:37787768
- ppk14: ppk14delta (deletion, cell growth assay) PMID:37787768
- ade2: ade2delta (deletion, cell growth assay) PMID:37787768
- knh4: knh4delta (deletion, cell growth assay) PMID:37787768
- ker1: ker1delta (deletion, cell growth assay) PMID:37787768
- azr1: azr1delta (deletion, cell growth assay) PMID:37787768
- rhp6: rhp6delta (deletion, cell growth assay) PMID:37787768
- tps1: tps1delta (deletion, cell growth assay) PMID:37787768
- his2: his2delta (deletion, cell growth assay) PMID:37787768
- der1 (Der1 family protein): der1delta (deletion, cell growth assay) PMID:37787768
- dip5: dip5delta (deletion, cell growth assay) PMID:37787768
- flx1: flx1delta (deletion, cell growth assay) PMID:37787768
- SPOM_SPCC338.18: SPCC338.18delta (deletion, cell growth assay) PMID:37787768
- snf59: snf59delta (deletion, cell growth assay) PMID:37787768
- SPOM_SPBP4H10.16C: SPBP4H10.16cdelta (deletion, cell growth assay) PMID:37787768
- mug8: mug8delta (deletion, cell growth assay) PMID:37787768
- SPOM_SPBC1683.04: ghf3delta (deletion, cell growth assay) PMID:37787768
- set3: set3delta (deletion, cell growth assay) PMID:37787768
- tri1: tri1delta (deletion, cell growth assay) PMID:37787768
- hpz2: hpz2delta (deletion, cell growth assay) PMID:37787768
- rfp1 (SUMO-targeted ubiquitin-protein ligase subunit Rfp1): rfp1delta (deletion, cell growth assay) PMID:37787768
- gga22: gga22delta (deletion, cell growth assay) PMID:37787768
- cbf11: cbf11delta (deletion, cell growth assay) PMID:37787768
- SPOM_SPBC21.03C: SPBC21.03cdelta (deletion, cell growth assay) PMID:37787768
- swi3 (replication fork protection complex subunit Swi3): swi3delta (deletion, cell growth assay) PMID:37787768
- pre9: pre9delta (deletion, cell growth assay) PMID:37787768
- mug15: mug15delta (deletion, cell growth assay) PMID:37787768
- SPOM_SPBPB8B6.05C: SPBPB8B6.05cdelta (deletion, cell growth assay) PMID:37787768
- tea2: tea2delta (deletion, cell growth assay) PMID:37787768
- pus7: pus7delta (deletion, cell growth assay) PMID:37787768
- SPOM_SPCC1235.18: SPCC1235.18delta (deletion, cell growth assay) PMID:37787768
- abo1: abo1delta (deletion, cell growth assay) PMID:37787768
- gpa1: gpa1delta (deletion, cell growth assay) PMID:37787768
- yos9: yos9delta (deletion, cell growth assay) PMID:37787768
- cbs2: cbs2delta (deletion, cell growth assay) PMID:37787768
- ltc1: ltc1delta (deletion, cell growth assay) PMID:37787768
- dbr1: dbr1delta (deletion, cell growth assay) PMID:37787768
- csn2: csn2delta (deletion, cell growth assay) PMID:37787768
- his5: his5delta (deletion, cell growth assay) PMID:37787768
- sdh6: sdh6delta (deletion, cell growth assay) PMID:37787768
- ucp12 (ATP-dependent RNA helicase Ucp12): ucp12delta (deletion, cell growth assay) PMID:37787768
- omh3: omh3delta (deletion, cell growth assay) PMID:37787768
- cyt1: cyt1delta (deletion, cell growth assay) PMID:37787768
- cox12: cox12delta (deletion, cell growth assay) PMID:37787768
- mic26: mic26delta (deletion, cell growth assay) PMID:37787768
- rpp201: rpp201delta (deletion, cell growth assay) PMID:37787768
- grx1: grx1delta (deletion, cell growth assay) PMID:37787768
- rga8: rga8delta (deletion, cell growth assay) PMID:37787768
- pxr1: pxr1delta (deletion, cell growth assay) PMID:37787768
- rho2: rho2delta (deletion, cell growth assay) PMID:37787768
- SPOM_SPBC9B6.11C: SPBC9B6.11cdelta (deletion, cell growth assay) PMID:37787768
- SPOM_SPCC126.08C: SPCC126.08cdelta (deletion, cell growth assay) PMID:37787768
- vas2: vas2delta (deletion, cell growth assay) PMID:37787768
- ace2: ace2delta (deletion, cell growth assay) PMID:37787768
- mug35: mug35delta (deletion, cell growth assay) PMID:37787768
- sst2: sst2delta (deletion, cell growth assay) PMID:37787768
- ptl1: ptl1delta (deletion, cell growth assay) PMID:37787768
- SPOM_SPBCPT2R1.01C: SPBCPT2R1.01cdelta (deletion, cell growth assay) PMID:37787768
- sgp1: sgp1delta (deletion, cell growth assay) PMID:37787768
- nse6: nse6delta (deletion, cell growth assay) PMID:37787768
- cue1: cue1delta (deletion, cell growth assay) PMID:37787768
- ppr3: ppr3delta (deletion, cell growth assay) PMID:37787768
- erd2: erd2delta (deletion, cell growth assay) PMID:37787768
- leu5: leu5delta (deletion, cell growth assay) PMID:37787768
- fmo1 (flavin dependent monooxygenase): fmo1delta (deletion, cell growth assay) PMID:37787768
- etr1: etr1delta (deletion, cell growth assay) PMID:37787768
- pho2: pho2delta (deletion, cell growth assay) PMID:37787768
- ldb1: ldb1delta (deletion, cell growth assay) PMID:37787768
- rps1502: rps1502delta (deletion, cell growth assay) PMID:37787768
- rhp7: rhp7delta (deletion, cell growth assay) PMID:37787768
- rps1801: rps1801delta (deletion, cell growth assay) PMID:37787768
- tsr401: tsr401delta (deletion, cell growth assay) PMID:37787768
- emc3: emc3delta (deletion, cell growth assay) PMID:37787768
- ppr10: ppr10delta (deletion, cell growth assay) PMID:37787768
- msy2: msy2delta (deletion, cell growth assay) PMID:37787768
- trx2: trx2delta (deletion, cell growth assay) PMID:37787768
- atg101: atg101delta (deletion, cell growth assay) PMID:37787768
- ain1 (alpha-actinin): ain1delta (deletion, cell growth assay) PMID:37787768
- gpd3: gpd3delta (deletion, cell growth assay) PMID:37787768
- ilv1: ilv1delta (deletion, cell growth assay) PMID:37787768
- bag102: bag102delta (deletion, cell growth assay) PMID:37787768
- pfl7: pfl7delta (deletion, cell growth assay) PMID:37787768
- nas6 (gankyrin): nas6delta (deletion, cell growth assay) PMID:37787768
- grp2: grp2delta (deletion, cell growth assay) PMID:37787768
- avl9: avl9delta (deletion, cell growth assay) PMID:37787768
- atd1: atd1delta (deletion, cell growth assay) PMID:37787768
- pfd4: pfd4delta (deletion, cell growth assay) PMID:37787768
- csr103: csr103delta (deletion, cell growth assay) PMID:37787768
- qcr8: qcr8delta (deletion, cell growth assay) PMID:37787768
- rad57: rad57delta (deletion, cell growth assay) PMID:37787768
- SPOM_SPAC3C7.04: SPAC3C7.04delta (deletion, cell growth assay) PMID:37787768
- rad50 (DNA repair protein Rad50): rad50delta (deletion, cell growth assay) PMID:37787768
- lip2: lip2delta (deletion, cell growth assay) PMID:37787768
- abo2: abo2delta (deletion, cell growth assay) PMID:37787768
- sqs1: sqs1delta (deletion, cell growth assay) PMID:37787768
- pfd3: pfd3delta (deletion, cell growth assay) PMID:37787768
- SPOM_SPCC18.02: SPCC18.02delta (deletion, cell growth assay) PMID:37787768
- ssp2: ssp2delta (deletion, cell growth assay) PMID:37787768
- SPOM_SPBC1271.05C: SPBC1271.05cdelta (deletion, cell growth assay) PMID:37787768
- osh3: osh3delta (deletion, cell growth assay) PMID:37787768
- pwi1: pwi1delta (deletion, cell growth assay) PMID:37787768
- rhp23: rhp23delta (deletion, cell growth assay) PMID:37787768
- fma2: fma2delta (deletion, cell growth assay) PMID:37787768
- SPOM_SPCC736.02: SPCC736.02delta (deletion, cell growth assay) PMID:37787768
- end3: end3delta (deletion, cell growth assay) PMID:37787768
- SPOM_SPCPB1C11.02: SPCPB1C11.02delta (deletion, cell growth assay) PMID:37787768
- ura2: ura2delta (deletion, cell growth assay) PMID:37787768
- msa1: msa1delta (deletion, cell growth assay) PMID:37787768
- fkh2: fkh2delta (deletion, cell growth assay) PMID:37787768
- bqt1: bqt1delta (deletion, cell growth assay) PMID:37787768
- dss1: dss1delta (deletion, cell growth assay) PMID:37787768
- abp2: abp2delta (deletion, cell growth assay) PMID:37787768
- dia4: dia4delta (deletion, cell growth assay) PMID:37787768
- nup61: nup61delta (deletion, cell growth assay) PMID:37787768
- swi10: swi10delta (deletion, cell growth assay) PMID:37787768
- php3: php3delta (deletion, cell growth assay) PMID:37787768
- meu22: meu22delta (deletion, cell growth assay) PMID:37787768
- xdj1: xdj1delta (deletion, cell growth assay) PMID:37787768
- SPOM_SPBC1773.13: SPBC1773.13delta (deletion, cell growth assay) PMID:37787768
- itr1: itr1delta (deletion, cell growth assay) PMID:37787768
- met16: met16delta (deletion, cell growth assay) PMID:37787768
- SPOM_SPCC4F11.03C: SPCC4F11.03cdelta (deletion, cell growth assay) PMID:37787768
- sdo1: sdo1delta (deletion, cell growth assay) PMID:37787768
- nus1: nus1delta (deletion, cell growth assay) PMID:37787768
- htr12: htr12delta (deletion, cell growth assay) PMID:37787768
- yta12: yta12delta (deletion, cell growth assay) PMID:37787768
- ntp1: ntp1delta (deletion, cell growth assay) PMID:37787768
- ppk6: ppk6delta (deletion, cell growth assay) PMID:37787768
- rpn10: rpn10delta (deletion, cell growth assay) PMID:37787768
- SPOM_SPAC23H3.11C: max1delta (deletion, cell growth assay) PMID:37787768
- cox18: cox18delta (deletion, cell growth assay) PMID:37787768
- SPOM_SPCP20C8.02C: SPCP20C8.02cdelta (deletion, cell growth assay) PMID:37787768
- SPOM_SPBP35G2.17: SPBP35G2.17delta (deletion, cell growth assay) PMID:37787768
- ngg1: ngg1delta (deletion, cell growth assay) PMID:37787768
- rps1102: rps1102delta (deletion, cell growth assay) PMID:37787768
- cgs2: cgs2delta (deletion, cell growth assay) PMID:37787768
- nvj2: nvj2delta (deletion, cell growth assay) PMID:37787768
- SPOM_SPCC330.07C: SPCC330.07cdelta (deletion, cell growth assay) PMID:37787768
- coq7 (ubiquinone biosynthesis protein Coq7): coq7delta (deletion, cell growth assay) PMID:37787768
- npr2: npr2delta (deletion, cell growth assay) PMID:37787768
- trp1322: trp1322delta (deletion, cell growth assay) PMID:37787768
- spo12: spo12delta (deletion, cell growth assay) PMID:37787768
- uch2: uch2delta (deletion, cell growth assay) PMID:37787768
- tea3: tea3delta (deletion, cell growth assay) PMID:37787768
- trp663 (TRP-like ion channel protein): trp663delta (deletion, cell growth assay) PMID:37787768
- dbp7: dbp7delta (deletion, cell growth assay) PMID:37787768
- rcf1: rcf1delta (deletion, cell growth assay) PMID:37787768
- mzm1: mzm1delta (deletion, cell growth assay) PMID:37787768
- rpl2002: rpl2002delta (deletion, cell growth assay) PMID:37787768
- ppk8: ppk8delta (deletion, cell growth assay) PMID:37787768
- SPOM_SPAC212.08C: SPAC212.08cdelta (deletion, cell growth assay) PMID:37787768
- hrd1: hrd1delta (deletion, cell growth assay) PMID:37787768
- atd2: atd2delta (deletion, cell growth assay) PMID:37787768
- rad2: rad2delta (deletion, cell growth assay) PMID:37787768
- pob3: pob3delta (deletion, cell growth assay) PMID:37787768
- ght3: ght3delta (deletion, cell growth assay) PMID:37787768
- mug20: mug20delta (deletion, cell growth assay) PMID:37787768
- ade8: ade8delta (deletion, cell growth assay) PMID:37787768
- gcn3: gcn3delta (deletion, cell growth assay) PMID:37787768
- cul3: cul3delta (deletion, cell growth assay) PMID:37787768
- SPOM_SPCC1259.16: SPCC1259.16delta (deletion, cell growth assay) PMID:37787768
- pxl1: pxl1delta (deletion, cell growth assay) PMID:37787768
- utp502: utp502delta (deletion, cell growth assay) PMID:37787768
- stt4: stt4delta (deletion, cell growth assay) PMID:37787768
- pfd1: pfd1delta (deletion, cell growth assay) PMID:37787768
- SPOM_SPCC825.01: SPCC825.01delta (deletion, cell growth assay) PMID:37787768
- mac1: mac1delta (deletion, cell growth assay) PMID:37787768
- prw1: prw1delta (deletion, cell growth assay) PMID:37787768
- arp42: arp42delta (deletion, cell growth assay) PMID:37787768
- wsp1: wsp1delta (deletion, cell growth assay) PMID:37787768
- sgf11: sgf11delta (deletion, cell growth assay) PMID:37787768
- ubp8: ubp8delta (deletion, cell growth assay) PMID:37787768
- meu17: meu17delta (deletion, cell growth assay) PMID:37787768
- ubp15: ubp15delta (deletion, cell growth assay) PMID:37787768
- srm1 (spermidine synthase): srm1delta (deletion, cell growth assay) PMID:37787768
- rps502: rps502delta (deletion, cell growth assay) PMID:37787768
- loz1: loz1delta (deletion, cell growth assay) PMID:37787768
- tif51 (translation elongation factor eIF5A): tif51delta (deletion, cell growth assay) PMID:37787768
- ubc16: pex4delta (deletion, cell growth assay) PMID:37787768
- swc3: swc3delta (deletion, cell growth assay) PMID:37787768
- rad31: rad31delta (deletion, cell growth assay) PMID:37787768
- oxs1: oxs1delta (deletion, cell growth assay) PMID:37787768
- meu31: meu31delta (deletion, cell growth assay) PMID:37787768
- fml2: fml2delta (deletion, cell growth assay) PMID:37787768
- rcf2: rcf2delta (deletion, cell growth assay) PMID:37787768
- neo1: neo1delta (deletion, cell growth assay) PMID:37787768
- erg28: erg28delta (deletion, cell growth assay) PMID:37787768
- mrpl50: mrpl50delta (deletion, cell growth assay) PMID:37787768
- osm1: osm1delta (deletion, cell growth assay) PMID:37787768
- tup12: tup12delta (deletion, cell growth assay) PMID:37787768
- idn1: idn1delta (deletion, cell growth assay) PMID:37787768
- vms1: vms1delta (deletion, cell growth assay) PMID:37787768
- uch1: uch1delta (deletion, cell growth assay) PMID:37787768
- otg3 (alpha-1,3-galactosyltransferase Otg3): otg3delta (deletion, cell growth assay) PMID:37787768
- SPOM_SPAC23D3.03C: SPAC23D3.03cdelta (deletion, cell growth assay) PMID:37787768
- epr1: epr1delta (deletion, cell growth assay) PMID:37787768
- adn2: adn2delta (deletion, cell growth assay) PMID:37787768
- rrp8: rrp8delta (deletion, cell growth assay) PMID:37787768
- mub1: mub1delta (deletion, cell growth assay) PMID:37787768
- rmr1: rmr1delta (deletion, cell growth assay) PMID:37787768
- SPOM_SPCC1450.12: SPCC1450.12delta (deletion, cell growth assay) PMID:37787768
- hus5: hus5delta (deletion, cell growth assay) PMID:37787768
- hry1: hry1delta (deletion, cell growth assay) PMID:37787768
- snx41: snx41delta (deletion, cell growth assay) PMID:37787768
- pmp3: pmp3delta (deletion, cell growth assay) PMID:37787768
- oca2: oca2delta (deletion, cell growth assay) PMID:37787768
- pds5 (sister chromatid cohesion factor Pds5): pds5delta (deletion, cell growth assay) PMID:37787768
- top1 (DNA topoisomerase I): top1delta (deletion, cell growth assay) PMID:37787768
- sck2: sck2delta (deletion, cell growth assay) PMID:37787768
- SPOM_SPBC31F10.17C: SPBC31F10.17cdelta (deletion, cell growth assay) PMID:37787768
- SPOM_SPBC1A4.04: SPBC1A4.04delta (deletion, cell growth assay) PMID:37787768
- fft3: fft3delta (deletion, cell growth assay) PMID:37787768
- php5: php5delta (deletion, cell growth assay) PMID:37787768
- SPOM_SPAC1834.10C: SPAC1834.10cdelta (deletion, cell growth assay) PMID:37787768
- SPOM_SPAC29B12.13: SPAC29B12.13delta (deletion, cell growth assay) PMID:37787768
- SPOM_SPBC1703.13C: mir1delta (deletion, cell growth assay) PMID:37787768
- pld1: pld1delta (deletion, cell growth assay) PMID:37787768
- chk1: chk1delta (deletion, cell growth assay) PMID:37787768
- sro7: sro7delta (deletion, cell growth assay) PMID:37787768
- vps71: vps71delta (deletion, cell growth assay) PMID:37787768
- mmb1: mmb1delta (deletion, cell growth assay) PMID:37787768
- adh1: adh1delta (deletion, cell growth assay) PMID:37787768
- SPOM_SPAC3G6.05: mpv17delta (deletion, cell growth assay) PMID:37787768
- csi2: csi2delta (deletion, cell growth assay) PMID:37787768
- mtx1 (metaxin 1): mtx1delta (deletion, cell growth assay) PMID:37787768
- cid14: cid14delta (deletion, cell growth assay) PMID:37787768
- tas3 (RITS complex subunit 3): tas3delta (deletion, cell growth assay) PMID:37787768
- csi1: csi1delta (deletion, cell growth assay) PMID:37787768
- fus1: fus1delta (deletion, cell growth assay) PMID:37787768
- hpm1: hpm1delta (deletion, cell growth assay) PMID:37787768
- emr1: emr1delta (deletion, cell growth assay) PMID:37787768
- sfp1: sfp1delta (deletion, cell growth assay) PMID:37787768
- alg14: alg14delta (deletion, cell growth assay) PMID:37787768
- utp16: utp16delta (deletion, cell growth assay) PMID:37787768
- SPOM_SPCC63.13: SPCC63.13delta (deletion, cell growth assay) PMID:37787768
- qcr6: qcr6delta (deletion, cell growth assay) PMID:37787768
- pyp1: pyp1delta (deletion, cell growth assay) PMID:37787768
- pfd2: pfd2delta (deletion, cell growth assay) PMID:37787768
- SPOM_SPAC977.05C: SPAC977.05cdelta (deletion, cell growth assay) PMID:37787768
- gyp10: gyp10delta (deletion, cell growth assay) PMID:37787768
- SPOM_SPAP8A3.07C: aro3delta (deletion, cell growth assay) PMID:37787768
- arg11 (N-acetyl-gamma-glutamyl-phosphate reductase/acetylglutamate kinase): arg11delta (deletion, cell growth assay) PMID:37787768
- erv29: erv29delta (deletion, cell growth assay) PMID:37787768
- rpl3601: rpl3601delta (deletion, cell growth assay) PMID:37787768
- gtp1: gtp1delta (deletion, cell growth assay) PMID:37787768
- SPOM_SPAC19B12.07C: SPAC19B12.07cdelta (deletion, cell growth assay) PMID:37787768
- ips1: ips1delta (deletion, cell growth assay) PMID:37787768
- los1 (karyopherin exportin-T Los1): los1delta (deletion, cell growth assay) PMID:37787768
- SPOM_SPAC16E8.13: SPAC16E8.13delta (deletion, cell growth assay) PMID:37787768
- cit1: cit1delta (deletion, cell growth assay) PMID:37787768
- ppn1: ppn1delta (deletion, cell growth assay) PMID:37787768
- spn4: spn4delta (deletion, cell growth assay) PMID:37787768
- rbd4: rbd4delta (deletion, cell growth assay) PMID:37787768
- sec67: sec67delta (deletion, cell growth assay) PMID:37787768
- rpl3202: rpl3202delta (deletion, cell growth assay) PMID:37787768
- acp2: acp2delta (deletion, cell growth assay) PMID:37787768
- ght8: ght8delta (deletion, cell growth assay) PMID:37787768
- jac1: jac1delta (deletion, cell growth assay) PMID:37787768
- SPOM_SPCC1620.13: SPCC1620.13delta (deletion, cell growth assay) PMID:37787768
- alg6 (glucosyltransferase Alg6): alg6delta (deletion, cell growth assay) PMID:37787768
- SPOM_SPBC887.08: SPBC887.08delta (deletion, cell growth assay) PMID:37787768
- dpb4 (DNA polymerase epsilon subunit Dpb4): dpb4delta (deletion, cell growth assay) PMID:37787768
- ncs1: ncs1delta (deletion, cell growth assay) PMID:37787768
- SPOM_SPCC777.17C: SPCC777.17cdelta (deletion, cell growth assay) PMID:37787768
- mud1 (UBA domain protein Mud1): mud1delta (deletion, cell growth assay) PMID:37787768
- swr1: swr1delta (deletion, cell growth assay) PMID:37787768
- rps602: rps602delta (deletion, cell growth assay) PMID:37787768
- rti1: rti1delta (deletion, cell growth assay) PMID:37787768
- spn1: spn1delta (deletion, cell growth assay) PMID:37787768
- pka1: pka1delta (deletion, cell growth assay) PMID:37787768
- hit1: hit1delta (deletion, cell growth assay) PMID:37787768
- rex1 (3'-5'- exoribonuclease Rex1): rex1delta (deletion, cell growth assay) PMID:37787768
- sub1: sub1delta (deletion, cell growth assay) PMID:37787768
- hal4: hal4delta (deletion, cell growth assay) PMID:37787768
- SPOM_SPBC1709.16C: SPBC1709.16cdelta (deletion, cell growth assay) PMID:37787768
- SPOM_SPAC7D4.13C: SPAC7D4.13cdelta (deletion, cell growth assay) PMID:37787768
